# TG(20:4(5Z,8Z,11Z,14Z)/20:4(5Z,8Z,11Z,14Z)/20:5(5Z,8Z,11Z,14Z,17Z))

Organism: Homo sapiens
Source: Harmonizome dataset HMDB Metabolites of Enzymes
Set type: metabolite
Association: protein-metabolite associations by manual literature curation
Measurement: association by literature curation

Genes (34):
APOA5 APOB MGLL PNLIP LIPF LPL CEL PNPLA4 DGAT1 LIPE CPT1B MOGAT3 LIPG LIPA PLB1 CETP MTTP APOC3 MOGAT1 CPT2 PNLIPRP1 MOGAT2 PNPLA3 PNLIPRP2 SLC27A1
LIPC P4HB CPT1A APOA4 CES1 DGAT2 CD36 APOE APOA1

Link: http://www.hmdb.ca/metabolites/HMDB54228
